# thoracic vertebral transformation

Organism: Mus musculus (genes given as human orthologs)
Source: Harmonizome dataset MPO Gene-Phenotype Associations
Set type: phenotype
Association: gene-phenotype associations from phenotyping studies of knockout mice
Measurement: association by various assays depending on phenotype

homeotic transformation of any thoracic vertebrae to adopt the fate of another vertebrae (Mammalian Phenotype Ontology, MP_0004618)

Genes (47):
- ACVR2B (activin A receptor type 2B)
- ASXL2 (ASXL transcriptional regulator 2)
- BMPER (BMP binding endothelial regulator)
- BTG2 (BTG anti-proliferation factor 2)
- CDX1 (caudal type homeobox 1)
- CDX2 (caudal type homeobox 2)
- CDX4 (caudal type homeobox 4)
- COMMD3-BMI1 (COMMD3-BMI1 readthrough)
- DNMT3B (DNA methyltransferase 3 beta)
- E2F6 (E2F transcription factor 6)
- FGFR1 (fibroblast growth factor receptor 1)
- GDF11 (growth differentiation factor 11)
- HOXA10 (homeobox A10)
- HOXA11 (homeobox A11)
- HOXA6 (homeobox A6)
- HOXB5 (homeobox B5)
- HOXB6 (homeobox B6)
- HOXB8 (homeobox B8)
- HOXC10 (homeobox C10)
- HOXC4 (homeobox C4)
- HOXC6 (homeobox C6)
- HOXC8 (homeobox C8)
- HOXC9 (homeobox C9)
- HOXD8 (homeobox D8)
- KAT2A (lysine acetyltransferase 2A)
- KAT6A (lysine acetyltransferase 6A)
- KMT2A (lysine methyltransferase 2A)
- MLLT3 (MLLT3 super elongation complex subunit)
- MTF2 (metal response element binding transcription factor 2)
- NACC1 (nucleus accumbens associated 1)
- NDRG2 (NDRG family member 2)
- PCGF2 (polycomb group ring finger 2)
- PGAP1 (post-GPI attachment to proteins inositol deacylase 1)
- PHC2 (polyhomeotic homolog 2)
- PSIP1 (PC4 and SRSF1 interacting protein 1)
- RARA (retinoic acid receptor alpha)
- RARG (retinoic acid receptor gamma)
- RNF2 (ring finger protein 2)
- SF3B1 (splicing factor 3b subunit 1)
- SUZ12 (SUZ12 polycomb repressive complex 2 subunit)
- TAPT1 (transmembrane anterior posterior transformation 1)
- TASP1 (taspase 1)
- TERT (telomerase reverse transcriptase)
- TSHZ1 (teashirt zinc finger homeobox 1)
- WFIKKN1 (WAP, follistatin/kazal, immunoglobulin, kunitz and netrin domain containing 1)
- WNT3A (Wnt family member 3A)
- ZBTB16 (zinc finger and BTB domain containing 16)

Link: http://www.informatics.jax.org/searches/Phat.cgi?id=MP:0004618
